maxillary palp bristle
Drosophila melanogaster, FlyBase phenotype annotations (phenotypic class, or the anatomical structure affected)

Trichoid sensillum of the maxillary palp. It has an external sensory structure that consists of a bundle of smaller, closely apposed fibers, each of which is marked by oblique grooves (Riesgo-Escovar et al., 1997). It has no pores and is anchored in a prominent socket, indicative of mechanosensory function (Riesgo-Escovar et al., 1997). There are approximately 15-20 of these on each maxillary palp (Riesgo-Escovar et al., 1997; Eichler et al., 2024). They are generally found on the distal tip and lateral edge of the palp (Riesgo-Escovar et al., 1997).

Identifier: FBbt:00004160
Synonyms: MaPa bristle; sensillum trichodeum of maxillary palpus
Parent terms: is a adult head bristle; is a maxillary palp sense organ; is a mechanosensory chaeta; is a trichoid sensillum; part of maxillary palp sense organ

Genes whose perturbation gives this phenotype (3):
- br (broad): br<rbp-5> PMID:8150208; br<npr-7> PMID:8150208; br<2Bab-1> PMID:6777125; 5 more
- l(1)2Ae (lethal (1) 2Ae): l(1)2Ae<10>
- vvl (ventral veins lacking): vvl<H599> (somatic clone) PMID:12702660
